resistance to chemicals: increased (D-1,4-dithiothreitol)
Saccharomyces cerevisiae S288C, Saccharomyces Genome Database phenotype annotations

Parent terms: is a resistance to chemicals: increased

Genes whose perturbation gives this phenotype (1):
- SWI6 (transcriptional regulator SWI6): reduction of function, classical genetics PMID:21147769
